NREP (Homo sapiens): relations recorded in MSigDB transcription factor motif sets

NREP has its expression controlled by ATF2; CDC5L; CDX2; CEBPA; CEBPB; CEBPD; ESRRA; FOXF2; FOXJ1; FOXJ2; FOXO4; GATA1; HLF; LEF1; LHX3; MEF2A; NFE2L1; NFIL3; PAX4; RXRB; SRY; TCF3; VDR; VSX1.